# Brown-Vialetto-Van Laere syndrome 2

Organism: Danio rerio
Source: Alliance of Genome Resources disease annotations
Evidence codes: IEA electronic annotation

A Brown-Vialetto-Van Laere syndrome that is characterized by early childhood onset of sensorineural deafness, bulbar dysfunction, and severe diffuse muscle weakness and wasting of the upper and lower limbs and axial muscles, resulting in respiratory insufficiency and that has material basis in homozygous or compound heterozygous mutation in the SLC52A2 gene on chromosome 8q24.

Associated genes (1):
- slc52a2 (solute carrier family 52 member 2): implicated via orthology, IEA based on SLC52A2 (Hsa)

Identifier: DOID:0080786
Synonyms: BVVLS2; riboflavin transporter deficiency, type 2; RTD2; SCABD2; spinocerebellar ataxia with blindness and deafness 2
Parent terms: is a Brown-Vialetto-Van Laere syndrome; is a autosomal recessive disease
